Organism: Homo sapiens
Source: miEAA, GO Annotations indirect mature

microRNAs (38):
hsa-miR-5692a, hsa-miR-4451, hsa-miR-16-5p, hsa-miR-21-5p, hsa-miR-642a-5p, hsa-miR-605-3p, hsa-miR-3605-5p, hsa-miR-5004-5p, hsa-miR-1227-3p, hsa-miR-3153, hsa-miR-204-3p, hsa-miR-4646-5p, hsa-miR-2392, hsa-miR-4668-5p, hsa-miR-136-5p, hsa-miR-648, hsa-miR-4667-3p, hsa-miR-6739-5p, hsa-miR-124-3p, hsa-miR-1260b, hsa-miR-4650-3p, hsa-miR-595, hsa-miR-149-5p, hsa-miR-1470, hsa-miR-4298,
hsa-miR-125b-5p, hsa-miR-6894-5p, hsa-miR-193b-3p, hsa-miR-1193, hsa-let-7b-5p, hsa-miR-3910, hsa-miR-6733-5p, hsa-miR-1277-3p, hsa-miR-885-5p, hsa-miR-3154, hsa-miR-6875-3p, hsa-miR-3529-5p, hsa-miR-379-5p

microRNA set: tRNA stabilization (GO:0036416)
